Organism: Homo sapiens
Source: DSigDB
Evidence: ChEMBL activity

Targets (4):
- BRCA1 (BRCA1 DNA repair associated): Potency 12589.3 nM; Potency 3981.1 nM
- CYP1A2 (cytochrome P450 family 1 subfamily A member 2): AC50 7943.28 nM
- RECQL (RecQ like helicase): Potency 112202.0 nM; Potency 35481.3 nM
- EHMT2 (euchromatic histone lysine methyltransferase 2): Potency 6309.6 nM

Compound: Riboflavine
